# terminal cisterna

Organism: Homo sapiens
Source: Gene Ontology annotations
Aspect: cellular component
Evidence codes: IBA biological aspect of ancestor; IEA electronic annotation; ISS sequence or structural similarity

The portion of sarcoplasmic reticulum devoted to calcium ion storage and calcium ion release.

Genes annotated directly (5):
- RYR1 (ryanodine receptor 1): located in, ISS; ISS PMID:1374404
- CASQ2 (calsequestrin 2): is active in, IBA
- RTN2 (reticulon 2): part of, ISS
- FKBP1A (FKBP prolyl isomerase 1A): located in, ISS PMID:1374404
- CASQ1 (calsequestrin 1): is active in, IBA | located in, IEA

Identifier: GO:0014802
Parent terms: is a endoplasmic reticulum subcompartment; part of sarcoplasmic reticulum
Child terms with annotated genes: terminal cisterna lumen (1)
